# hsa-miR-1281

Organism: Homo sapiens
Source: Enrichr library TargetScan microRNA 2017
Set type: predicted targets of a microRNA
Resource: http://www.targetscan.org/

Genes (1158):
UVSSA, ISLR2, KLF16, MECR, GYPC, PARP11, GDPD1, SRF, TONSL, LDLRAD4, CYP20A1, SLC19A3, TRARG1, MGLL, CYTH3, KIAA1755, CDC42BPB, FLYWCH1, DSTYK, RAX, MARVELD3, XPC, MKLN1, MAPK4, RNF41,
RND2, BEAN1, ALPK3, TSPAN14, ANAPC2, ORAI2, SMCO4, UBE2G1, CBX7, MTG2, FAM153B, PTDSS2, ZBTB47, SLC9A6, C1orf21, PAFAH2, OAS2, MUC21, CDIP1, YIF1B, RTL6, SLC35B4, NDUFA11, MAN2A2, TRIM58,
GLIPR2, SLC31A1, ZNF841, JRK, CCPG1, SZT2, TLDC2, TRIM52, POLR2L, PACSIN2, IRX2-DT, HINT3, KCNIP3, CACNA1G, ABR, ZBTB43, PRKCG, AIPL1, SGPL1, ZHX3, MRGBP, TMEM192, SOX7, LORICRIN, CD247,
DLAT, GK5, ABCA4, FUT2, C4orf51, ATRNL1, DCLK3, WDR35, S1PR3, ORAI1, FBXO31, GP1BB, KANK4, EXOC7, COQ10B, C1RL, ISOC2, ZXDC, CORO1B, ROGDI, C1orf198, LYPLA2, KIF3B, ISM2, GGPS1,
SEC14L2, ADCY1, SNHG28, CORO2A, PRRG4, VENTX, MIGA1, MBOAT1, CENPBD1P, DUSP8, ARHGAP24, MEGF6, ZNF667, CDIN1, PRPS2, QPCTL, EPCIP, UPF1, ZNF853, CDH23, WDR17, HLF, DNAAF9, SETD1B, SNAP29,
C5orf24, JPH3, CA12, PGBD5, MCF2L2, PYCR3, TRIM9, ARHGAP31, SLC28A2, LONP2, MIEF1, XRCC5, CCDC170, RPS6KA2, AK3, SYNCRIP, TLK2, PARP10, PTCD1, TTLL6, SOCS4, SUB1, SRRM3, CELF1, NFIB,
RCC2, NKX2-2, KREMEN1, A2ML1, RAB1B, COQ7, TRIM65, RAX2, DDA1, NT5C2, NCS1, SYNPR, ABHD18, TRPV4, ICMT, MED9, LYSMD4, IDH2, SIAE, TSPAN11, ETV6, MYOZ3, NOTCH1, C1QTNF6, MRI1,
KIAA0753, HRH4, KMT2C, ALOX15B, PAX7, STUM, ETNK2, CLYBL, PMM1, ZNF234, DAB2IP, SEC14L4, MXD4, PRKCA, SYT12, RFLNA, RIPK4, DTNA, MNX1, TFDP2, PLEKHG4B, IFNAR1, RPRM, PCYT2, DSC1,
FAM89B, TOLLIP, NSUN5, MYH9, PDP2, PIK3C2A, CRX, SIK1, ADAD2, ABL2, NMT2, GEMIN7, CAVIN4, GPR107, GATD1, PCDHA9, QSOX1, UBE2G2, SLC17A6, SLC26A2, GOLGA6L6, PFKFB2, TRIM66, ZNF787, ZNF394,
CROCC, ZBTB24, GPR155, ST3GAL1, WDR82, KLHL25, CHST6, PPDPF, MPPED2, TMIGD2, LYNX1, ARK2C, DNAL1, WDR91, NFE2L1, DIDO1, PCDH11Y, B3GNT6, INO80D, LTB4R, GBGT1, GUCY2C, TADA2B, FKBP5, NAIF1,
TMTC1, MICAL3, CBFA2T2, OGFOD1, ST8SIA2, PITPNM3, THAP6, ABCG1, SBF1, GATAD1, YEATS2, CD8A, KMT2A, SLC1A4, MPPE1, RNF115, COPA, SNF8, SOX11, ZNF773, SMAD9, GIPR, ZNF678, CNTN2, SPATA31H1,
SUFU, ZNF329, PRNP, TAF8, GAS7, TPMT, BCL2L15, QKI, RNF187, ITPKB, ATP9A, ANGEL1, SCN4B, MYO18B, FBXL22, MMP19, HELZ2, HMGB3, CYP3A4, MSRB3, DGAT2, TOP3A, SERP2, UACA, PRELP,
CHST5, ZNF578, SLC12A7, TRPM2, MVK, ADM2, MEGF8, SCCPDH, LRG1, ZNF770, REXO1L1P, FOSL2, PRDM16, PLEC, ACTC1, ATP1A2, COX19, ZNF526, SNX22, DPYSL5, LONRF2, TRIM25, AP1G1, DNAAF10, XPOT,
NEDD4L, S100A3, GRB2, FAM217B, LAIR1, MID1IP1, RSL1D1, TEP1, LACC1, PRKACA, ADAM11, PNMA6A, RMND1, NAP1L4, FAM174C, THRAP3, MAP3K9, SMG1, RAB11B, ERO1A, RASD1, PTPN9, CEP164, CITED4, DEDD2,
H2BC18, ENGASE, HOXC9, EGR3, PHAX, ZNF91, SHC2, ZNF655, OPRD1, DAPK3, TSSK6, SBK1, POU3F4, OR2C3, SNPH, IRF4, CDC50B, C11orf96, PDXK, GPR82, HSD17B1, FZD3, UBXN7, TPM3, EXOC3-AS1,
RNF2, SHISA9, BRD4, FAM86C1P, NOS1AP, TNFSF10, CCDC69, MAFG, CHST1, RTN2, WRNIP1, TEX13B, FGFR2, UNKL, RBM3, WDFY2, UAP1L1, GOSR2, TRAPPC10, ARF3, MTMR10, LRRC45, CTSB, LAMC2, TRPM8,
ST6GALNAC6, CACNA1C, KIFC3, TSHZ2, SHISA6, TMEM250, WWC1, SLA, COA7, TRIM15, IGF2R, RAB11FIP4, ESRRA, PPP1R3B, RND3, MAGEB10, VNN1, CRPPA, CARF, SPTY2D1, MBD3, AP2A2, TAFA4, DENND6A, RASA3,
ARFIP2, ABCB8, MYO1C, GIMAP1, DEGS1, SLC39A5, CACNA1B, FBRSL1, ANXA11, HRH3, PNMA8B, TBC1D15, MESD, C15orf62, PPARGC1B, VCPKMT, NADK, HEPACAM, TOR4A, GPSM1, BHMT2, KIAA1671, EPG5, HLA-E, SMYD4,
N4BP3, KCMF1, INTS7, SYT6, HIPK2, CRHR2, ZNF160, GTPBP10, BCDIN3D, GCAT, GOLGA2, ZNF544, DNAJC18, RAB27A, USP24, TM2D2, XIAP, WNT6, SAMD8, GPA33, AMDHD2, NXPH4, BORCS6, IGF2BP2, ARHGEF7,
STAU1, IER2, NABP2, DGKE, FGFBP3, PTAFR, RPL3L, NEUROD2, SHANK3, ERBB4, MLLT6, CTBP1, ZNF585B, ZFP64, MYO5A, MIER2, KIF1B, GPR12, TNRC6A, DFFA, C16orf95, C17orf75, MGAT4A, SPTB, CBX2,
TEX22, TIMP3, CRB2, OPA3, CALN1, METTL8, GJC1, C19orf25, MAFK, DBNDD1, TBC1D14, LPP, LZTS1, GPRIN1, EPHA10, MAFB, SUV39H2, NRSN2, ALKBH4, ANAPC16, PYDC1, SERPINF2, ANKLE2, TK1, PNMA6B,
TGFB2, CPT1A, PLEKHA8, HTT, HERPUD2, AKAP13, ST3GAL2, MYOM3, ZNF563, KLHL6, SLC28A1, ELFN1, RER1, DHODH, TNNC2, BIN2, GRIP2, MXD3, RORA, FAM199X, DESI2, SNRNP40, E4F1, BMPR2, IRGQ,
IBA57, RNF222, TUBD1, DLX1, ICA1L, ZNF665, MCTS1, PAFAH1B2, PDPK1, ILRUN, FBXL16, CFAP263, TPCN2, C1QL4, NATD1, ZCCHC14, ARSA, ZMAT3, HSPG2, ADAP1, LGALS8, MATN4, ADGRB2, BBS5, IPCEF1,
ECHDC3, ERLN, TCF7, IQSEC3, FJX1, SLC12A5, THEM5, CRK, CABP4, ELF3, ASB11, SLC39A13, MED22, RRP7A, TBX1, CLN8, CFLAR, RGS12, ZNF653, PHLDA3, C2CD4C, PDXP, GOLGA6L1, F2R, ENTPD6,
PFKFB4, FRAT2, FXYD7, GPR183, CAMK2N1, ERVFRD-1, LEP, FAM20C, SH3RF3, IL1R1, MFSD11, PRCD, IAPP, NRBP2, B3GALT6, HDAC4, NWD1, GOLGA3, SWAP70, PEX13, PAICS, NDEL1, DST, GFRA1, PLIN5,
MECP2, MRPL30, DAG1, TMEM181, VAMP1, PNPLA5, MAGT1, RHBDL2, SCAF11, ZNF347, DSG2, C10orf95, LFNG, MAVS, GRHL1, CCDC142, INTS9, TEF, SGK3, UBE2J2, STK11, MAP6, TMEM184A, DYNC2I2, HOXA3,
ADAMTS2, CRCP, SZRD1, PDXDC1, CMTM4, AGAP1, KCNA7, ZZEF1, PLXDC1, COQ4, CYTH2, PMM2, SFRP1, SUV39H1, RIPPLY3, ANKRD33B, GLT1D1, LSM12, SCRT2, LRP8, PRR18, KIF14, SCAI, CMBL, UNC5B,
GDNF, SLC26A11, C8orf44-SGK3, ACOT7, MACC1, ZBTB42, C2orf15, ARHGAP39, HES4, DIP2A, FARP1, ZNF850, PLEKHM1, RUNX3, NRL, YIPF5, BTBD9, TRIM72, MTSS2, WNT7B, VPS28, KLHL35, PANK4, TIPRL, CYGB,
PLEKHA6, GALNT6, RANBP10, CASKIN2, THRB, PRUNE1, KCNK10, SPN, USP39, DICER1, SRC, BCR, TSPYL2, RS1, DIS3, HAUS3, FZD7, TMEM130, ZFP14, PEX10, CDH24, TMC5, RINL, UTP20, KCNJ12,
ZFYVE26, KBTBD11, CIC, RWDD4, SLC60A1, LRRN4CL, MYPOP, KLF17, CCNF, GFPT1, SPATS2, POLH, RHBDL3, LRPAP1, STK11IP, ATP8B2, C19orf12, EEF2, ANKH, LRATD1, IDS, NFATC2IP, INKA2, CCDC137, IVD,
ZNF585A, RCCD1, SLC12A6, WNT11, FAAP24, ZNF276, CACNG4, LUC7L, PRDM12, TGOLN2, LSG1, ITM2C, FAM53B, DAP3, DNAJC5, PHACTR4, RNF157, SFXN5, MRM3, KDM4C, DDX11, LINC03042, DHDDS, ACSL6, GNPNAT1,
C3orf62, EZH1, TMEM154, NFKBIB, SLC22A11, GABBR2, SORBS2, LRAT, LY6K, KIF3A, GPD1, RTN4RL1, WDFY1, ZNF669, KLRG1, SECTM1, SNX8, PTPRD, ZNF566, CCDC9B, NTRK2, CACNG1, SLC6A14, NEO1, LARP4B,
IFITM10, LTO1, RBM8A, CCL5, SCAMP4, FOXO3, CAPN6, LIMS1, ERCC4, SLC26A4, GCLM, RBSN, RUNDC1, MARVELD1, RABL3, GPT2, HPSE, CEP104, DOCK8-AS1, SNX29, GARRE1, PDE6A, SLC25A35, TECPR2, ZBTB8A,
CXorf66, RHPN1, CDH22, CASKIN1, KRT86, ZNF696, SPRN, GNL3L, CDC25A, ANK1, FOSL1, CTNS, KIF26A, PATZ1, CCDC57, CARHSP1, NYX, PPIF, RHOF, ODAD3, PCYOX1, FSCN1, GEMIN8, LCP1, TRIM14,
TOR1AIP1, EPHB2, SNX1, RFX3, CNTNAP2, BCL11B, QNG1, KRT85, GHRL, RUNX1, BGN, VSIR, VWA1, PGRMC2, SGO1, DLGAP4, MUC13, ADGRB1, PPP1R12B, UBE2QL1, NOM1, ARC, NOL9, SCN5A, IDO1,
DNAJC7, ITPK1, CNTLN, SAP30BP, ADAT1, ITPRIPL2, ABHD15, VASH1, CYP11B1, HOXD3, PCDH11X, C20orf203, AQP6, PLEKHM3, PIM3, YPEL1, GRM5, NIBAN2, SPRY3, SYT3, SMURF1, NLN, TIPE1, FOXQ1, ECSIT,
ERLIN1, C6orf89, RPL27A, MSH3, PLEKHB2, CCND2, ACAA1, LDB3, TMEM120A, SOX4, ZNF362, MCMBP, SLC35D4, TMEM213, MAML3, PCSK2, FTCD, MAPK1, ARFRP1, CAMK2B, RAB43, LDLRAD2, QRFPR, SLC11A1, SLC32A1,
DVL1, GLMP, EMP2, ANKRD12, BFAR, FAM86B1, TPRG1L, TSC1, KIF1C, MAPK9, HNF1B, PIGX, OLFM1, FBXL20, NAT14, SSTR5, HEG1, RPS6KA5, AMFR, UTP25, UBN2, MARCHF6, CCND1, PGAP6, LRRC14,
P3H4, SOX1, SEPTIN6, AGPAT3, PLEKHA2, B3GNT3, SLC35E3, ACO1, OTUD6A, TMEM120B, VSTM4, NANOS1, SMARCB1, GPIHBP1, MS4A2, SPTLC2, FANCC, TRMT9B, NAGS, F2RL3, SNX27, STAC2, TMEM266, SLC7A11, BLOC1S5,
UTP23, ELAVL1, DDX51, CDK5R1, SFT2D3, ISY1-RAB43, CCNE1, ESYT2, SRCIN1, MRPS18B, TMOD1, RIC8B, FKRP, ATXN7L3, TLX2, RNF122, APLP2, CYP26B1, ATP7B, CCDC13, NMNAT2, NUMBL, SNAI1, RAB6B, NPHS1,
SLFN13, CCSER1, PDE4C, ZBTB46, KPNA6, CFAP44, SLC29A2, ZNF652, KDM2A, CHERP, SERINC5, APLN, DUXA, CCBE1, LINC02693, FANCA, ZNF714, KNG1, TLE1, BHLHE41, RASD2, ZDHHC8, FETUB, ERMAP, RAD23A,
EDARADD, GALNS, NFX1, TLCD2, TOP2A, KIF19, PNPLA3, FAM81A, SSC5D, PRDM11, JDP2, LMX1B, FKBP14, MANEAL, FGFR1, PLCXD1, SIN3B, ALDH5A1, CABLES1, BEND3, DTX3L, WFS1, HM13, GALNT2, PPP1R16B,
SCAMP1, PGP, LRRC27, CELSR1, GTF2H5, SLC25A12, DNAJC21, GNE, C9orf85, PPIL6, RET, MCUR1, ARHGAP29, ZC3H12D, PTDSS1, ATP5MF-PTCD1, SCUBE1, PAN2, PCID2, NGB, ISG20L2, ARHGEF15, MTCH1, KANK2, COA8,
GET4, GCNT1, ZNFX1, CEP135, FOXI2, PRRT2, RGMA, MAP7D3, DHTKD1, NKX2-8, FBXL18, GBP4, VHL, AGAP3, PHF20, MSRA, EID2B, MEX3A, PVR, SLC9A1, WNT3A, FAM20B, HAPLN2, JADE1, GID8,
RETN, TADA3, RUSC2, ZNF107, C22orf46P, FAHD1, ARIH2OS, TRMT10B, ZNF320, SLC22A20P, BCLAF3, MPST, LRRC58, MAP4, UNC119B, RASSF6, SOBP, SLC38A12, EXOSC2, CRYBA4, WASF3, EZR, RTF1, VPS53, SOHLH1,
ZNF555, GADD45G, WDR86, TNFSF14, ICOSLG, CCDC125, TMEM233, EPO, SMAD5, RBBP8NL, MIR1915HG, NRDE2, PIKFYVE, NETO1, NOL12, CEP68, SPMIP7, SEPTIN9, MTRFR, POMT2, MPRIP, PIK3CD, PPM1B, PRXL2B, CHM,
CRTC1, ARHGAP35, USP22, GTF2H2C, L1TD1, UBIAD1, CABP1, ZNF695
